TCERG1 (Homo sapiens): relations recorded in curated interaction databases

TCERG1 interacts with ABI1 (BioGRID) [PMID 16055720]; ACADVL (BioGRID) [PMID 35831314]; ACTC1 (BioGRID) [PMID 30890647]; ADARB1 (BioGRID) [PMID 32433965]; AKAP9 (BioGRID) [PMID 15456888]; ARHGAP35 (BioGRID) [PMID 26344197]; ARID5B (IntAct/BioGRID) [PMID 30021884]; ARIH1 (BioGRID) [PMID 27565346]; ATF1 (BioGRID) [PMID 35271311]; ATG13 (BioGRID) [PMID 35271311]; ATG16L1 (BioGRID) [PMID 30196744]; ATRX (BioGRID) [PMID 34162889]; AURKA (BioGRID) [PMID 28218735]; BAP1 (BioGRID) [PMID 35446349]; BARD1 (BIND/IntAct/BioGRID) [PMID 15383276]; BIRC3 (BioGRID) [PMID 30948266]; BRD3 (BioGRID) [PMID 30554943]; BRD4 (BioGRID) [PMID 16055720, 30554943, 31239290, 32416067, 35987950]; BRDT (BioGRID) [PMID 30554943]; BUB1B (IntAct/BioGRID) [PMID 30021884]; C9orf78 (BioGRID) [PMID 35241646]; CD274 (BioGRID) [PMID 32941674]; CELF1 (BioGRID) [PMID 29395067]; CEP76 (BioGRID) [PMID 23443559]; CFTR (IntAct) [PMID 36012204].
TCERG1 interacts with CHAF1A (BioGRID) [PMID 15456888]; CHD3 (BIND/IntAct/BioGRID) [PMID 15383276]; CHD8 (BioGRID) [PMID 15456888]; CIC (BioGRID) [PMID 29844126]; CIT (BioGRID) [PMID 31586073]; CPSF6 (BIND/BioGRID) [PMID 16055720, 35271311]; CTNNB1 (BioGRID) [PMID 35271311]; CUL3 (BioGRID) [PMID 35563538]; CYFIP1 (BioGRID) [PMID 16055720]; CYFIP2 (BioGRID) [PMID 16055720]; DDB1 (BioGRID) [PMID 22939629]; DDX23 (BioGRID) [PMID 34079125]; DDX42 (BioGRID) [PMID 22939629]; DHRS2 (IntAct/BioGRID) [PMID 30021884]; DHX8 (BioGRID) [PMID 34079125]; DIAPH1 (BIND/BioGRID) [PMID 16055720]; DIAPH2 (BioGRID) [PMID 16055720]; DNAJB9 (BioGRID) [PMID 15456888]; DOT1L (BioGRID) [PMID 35850772]; DPPA4 (BioGRID) [PMID 26687479]; E2F3 (IntAct) [PMID 22157815]; E2F4 (BioGRID) [PMID 35253629]; EED (BioGRID) [PMID 24457600]; EFTUD2 (BioGRID) [PMID 28515276]; ELAVL1 (BioGRID) [PMID 29395067].
TCERG1 interacts with ESR1 (IntAct/BioGRID) [PMID 20348541, 31527615]; EVL (BioGRID) [PMID 16055720]; FANCA (BioGRID) [PMID 14499622]; FANCC (BioGRID) [PMID 14499622]; FGD2 (IntAct/BioGRID) [PMID 32203420]; FGFR1OP2 (BioGRID) [PMID 33961781]; FMNL1 (BioGRID) [PMID 16055720]; FN1 (BioGRID) [PMID 19738201]; FOXG1 (IntAct/BioGRID) [PMID 25609649]; FOXJ2 (IntAct/BioGRID) [PMID 25609649]; FUS (BioGRID) [PMID 35271311]; GATA4 (BioGRID) [PMID 35182466]; GRB2 (IntAct/BioGRID) [PMID 20936779]; GRK4 (IntAct/BioGRID) [PMID 32707033]; GRWD1 (BioGRID) [PMID 29991511]; H2BC10 (BioGRID) [PMID 34079125]; H2BC4 (BioGRID) [PMID 34079125]; H2BC6 (BioGRID) [PMID 34079125]; H2BC7 (BioGRID) [PMID 34079125]; H2BC8 (BioGRID) [PMID 34079125]; H4C1 (BioGRID) [PMID 30804502]; H4C11 (BioGRID) [PMID 30804502]; H4C12 (BioGRID) [PMID 30804502]; H4C13 (BioGRID) [PMID 30804502]; H4C14 (BioGRID) [PMID 30804502].
TCERG1 interacts with H4C15 (BioGRID) [PMID 30804502]; H4C16 (BioGRID) [PMID 30804502]; H4C2 (BioGRID) [PMID 30804502]; H4C3 (BioGRID) [PMID 30804502]; H4C4 (BioGRID) [PMID 30804502]; H4C5 (BioGRID) [PMID 30804502]; H4C6 (BioGRID) [PMID 30804502]; H4C8 (BioGRID) [PMID 30804502]; H4C9 (BioGRID) [PMID 30804502]; HDLBP (BioGRID) [PMID 36244648]; HNF4A (BIND) [PMID 14988562]; HNRNPH1 (BioGRID) [PMID 15456888]; HNRNPK (BioGRID) [PMID 16055720]; HNRNPM (BioGRID) [PMID 15456888, 22939629]; HNRNPU (BioGRID) [PMID 16055720]; HSPA1A (BioGRID) [PMID 15456888]; HSPA1B (BioGRID) [PMID 15456888]; HSPA5 (BioGRID) [PMID 15456888]; HSPA7 (BioGRID) [PMID 15456888]; HSPA8 (BioGRID) [PMID 15456888]; HTT (BIND/IntAct/BioGRID) [PMID 11172033, 15383276, 17500595]; ITGA4 (BioGRID) [PMID 22623428]; JUN (IntAct) [PMID 25609649]; JUNB (IntAct/BioGRID) [PMID 20195357]; KBTBD4 (BioGRID) [PMID 33417871].
TCERG1 interacts with KPNA1 (BioGRID) [PMID 33961781, 35271311]; LMCD1 (IntAct/BioGRID) [PMID 30021884]; LRPPRC (BioGRID) [PMID 15456888]; LRRK2 (IntAct) [PMID 31046837]; LSM14A (BioGRID) [PMID 35271311]; LSM4 (BioGRID) [PMID 29395067]; LUC7L (BIND/IntAct/BioGRID) [PMID 15383276]; MAPT (IntAct) [PMID 26269332]; MED21 (BioGRID) [PMID 9315662]; MEN1 (BioGRID) [PMID 35850772]; MYC (BioGRID) [PMID 29467282, 36424410]; NAA40 (BioGRID) [PMID 33916271]; NOL8 (IntAct/BioGRID) [PMID 30021884]; NONO (BioGRID) [PMID 16055720]; NPM1 (BioGRID) [PMID 15456888]; NR1I2 (IntAct/BioGRID) [PMID 30021884]; NR2C2 (BioGRID) [PMID 30463901]; NSA2 (BioGRID) [PMID 35271311]; NTRK1 (BioGRID) [PMID 25921289]; NUDT21 (BioGRID) [PMID 16055720]; NUP50 (BioGRID) [PMID 34079125]; NUPR1 (BioGRID) [PMID 32780723]; OSBPL8 (IntAct/BioGRID) [PMID 30021884]; PCBP1 (BioGRID) [PMID 15456888]; PCGF1 (BioGRID) [PMID 26687479].
TCERG1 interacts with PDZD8 (BioGRID) [PMID 35271311]; PHGDH (BioGRID) [PMID 22939629]; PIAS4 (BIND/IntAct/BioGRID) [PMID 15383276]; PLEKHA4 (BioGRID) [PMID 31091453]; PML (BioGRID) [PMID 34795231]; POLQ (BioGRID) [PMID 35271311]; POLR2A (BioGRID) [PMID 10908677, 17218272]; POU5F1 (BioGRID) [PMID 26687479]; PRC1 (BioGRID) [PMID 31586073]; PRKN (BioGRID) [PMID 35987950]; PRP4K (BioGRID) [PMID 35271311]; PRPF40A (BioGRID) [PMID 22939629]; PRPF8 (BioGRID) [PMID 28515276, 34079125]; PSAP (BioGRID) [PMID 22939629]; PSPC1 (BioGRID) [PMID 16055720]; RAF1 (IntAct/BioGRID) [PMID 32707033, 36244648]; RANBP17 (BioGRID) [PMID 35271311]; RARA (BioGRID) [PMID 15456888]; RBM39 (BioGRID) [PMID 35271311]; RBM6 (BioGRID) [PMID 35271311]; RCHY1 (BioGRID) [PMID 34091597]; RICTOR (BioGRID) [PMID 35973513]; RNF43 (BioGRID) [PMID 34702444]; RNU1-4 (BioGRID) [PMID 15456888]; RNU2-1 (BioGRID) [PMID 15456888].
TCERG1 interacts with RPA1 (BioGRID) [PMID 24332808]; RPA2 (BioGRID) [PMID 24332808]; RPA3 (BioGRID) [PMID 24332808]; RUNX1 (IntAct) [PMID 35914814]; SETD1A (BioGRID) [PMID 29474905]; SETDB1 (BIND/IntAct/BioGRID) [PMID 15383276]; SF1 (BioGRID) [PMID 11604498, 15456888, 16055720]; SF3A1 (BioGRID) [PMID 15456888, 16055720, 35271311]; SF3A2 (IntAct/BioGRID) [PMID 16055720, 17332742]; SF3A3 (BioGRID) [PMID 15456888, 16055720]; SF3B1 (BioGRID) [PMID 15456888, 16055720]; SF3B2 (BioGRID) [PMID 15456888, 16055720]; SF3B3 (BioGRID) [PMID 16055720, 22939629]; SF3B4 (BioGRID) [PMID 15456888]; SFPQ (BioGRID) [PMID 16055720, 22939629]; SLC35B1 (BioGRID) [PMID 35271311]; SLC7A6 (BioGRID) [PMID 35271311]; SLFN11 (BioGRID) [PMID 33536335]; SMN1 (BioGRID) [PMID 17218272]; SMN2 (BioGRID) [PMID 17218272]; SNRNP40 (BioGRID) [PMID 37689310]; SNRPA (BioGRID) [PMID 35271311]; SNRPA1 (BioGRID) [PMID 15456888, 22939629]; SNRPB (BioGRID) [PMID 35271311]; SNRPC (BioGRID) [PMID 35271311].
TCERG1 interacts with SNRPF (BioGRID) [PMID 35271311]; SP7 (IntAct/BioGRID) [PMID 35140242]; SRSF1 (BioGRID) [PMID 15456888]; SRSF10 (BioGRID) [PMID 22939629]; SRSF11 (BioGRID) [PMID 22939629]; SSRP1 (BioGRID) [PMID 35271311]; STIP1 (BioGRID) [PMID 33239621]; SUMO2 (BioGRID) [PMID 32786267]; TCERG1L (BioGRID) [PMID 26344197]; TERF2IP (BioGRID) [PMID 34079125]; THRAP3 (IntAct) [PMID 20123736]; TIPARP (BioGRID) [PMID 35439318]; TOP1 (BioGRID) [PMID 35271311]; TP53 (BioGRID) [PMID 34795231]; TPM4 (BioGRID) [PMID 15456888]; TRIM67 (BioGRID) [PMID 36215168]; U2AF2 (BioGRID) [PMID 15456888, 16055720]; UBE2I (BioGRID) [PMID 15561718]; VCAM1 (IntAct) [PMID 22623428]; WAS (BioGRID) [PMID 16055720]; WASF2 (BioGRID) [PMID 16055720]; WBP4 (IntAct/BioGRID) [PMID 16055720]; WIPF2 (BioGRID) [PMID 16055720]; WWOX (IntAct/BioGRID) [PMID 16055720]; XRCC6 (BioGRID) [PMID 30585729].
TCERG1 interacts with YWHAG (IntAct/BioGRID) [PMID 36931259]; YWHAH (IntAct/BioGRID) [PMID 36931259]; ZBTB38 (BioGRID) [PMID 29490077]; ZC3H18 (BioGRID) [PMID 29298432]; ZNG1A (IntAct/BioGRID) [PMID 26186194, 28514442, 33961781]; ZNG1B (IntAct/BioGRID) [PMID 28514442, 33961781]; ZRANB1 (BioGRID) [PMID 35944360].
TCERG1 is in a complex with ACIN1 (CORUM) [PMID 12226669]; ALYREF (CORUM) [PMID 12226669]; AQR (CORUM) [PMID 12226669]; BCAS2 (CORUM) [PMID 12226669]; BUD13 (CORUM) [PMID 12226669]; BUD31 (CORUM) [PMID 12226669]; CACTIN (CORUM) [PMID 12226669]; CD2BP2 (CORUM) [PMID 12226669]; CDC40 (CORUM) [PMID 12226669]; CDC5L (CORUM) [PMID 12226669]; CDK12 (CORUM) [PMID 12226669]; CFAP20 (CORUM) [PMID 12226669]; CIRBP (CORUM) [PMID 12226669]; CPSF6 (CORUM) [PMID 12226669]; CRNKL1 (CORUM) [PMID 12226669]; CTNNBL1 (CORUM) [PMID 12226669]; CWC15 (CORUM) [PMID 12226669]; CWC22 (CORUM) [PMID 12226669]; DDX17 (CORUM) [PMID 12226669]; DDX23 (CORUM) [PMID 12226669]; DDX39B (CORUM) [PMID 12226669]; DDX3X (CORUM) [PMID 12226669]; DDX41 (CORUM) [PMID 12226669]; DDX46 (CORUM) [PMID 12226669]; DDX5 (CORUM) [PMID 12226669].
TCERG1 is in a complex with DHX15 (CORUM) [PMID 12226669]; DHX16 (CORUM) [PMID 12226669]; DHX38 (CORUM) [PMID 12226669]; DHX8 (CORUM) [PMID 12226669]; DHX9 (CORUM) [PMID 12226669]; DNAJC8 (CORUM) [PMID 12226669]; EFTUD2 (CORUM) [PMID 12226669]; EIF4A3 (CORUM) [PMID 12226669]; ESS2 (CORUM) [PMID 12226669]; HTATSF1 (CORUM) [PMID 12226669]; IGF2BP3 (CORUM) [PMID 12226669]; IK (CORUM) [PMID 12226669]; ISY1 (CORUM) [PMID 12226669]; LSM2 (CORUM) [PMID 12226669]; LSM3 (CORUM) [PMID 12226669]; LSM4 (CORUM) [PMID 12226669]; LSM6 (CORUM) [PMID 12226669]; LSM7 (CORUM) [PMID 12226669]; LUC7L3 (CORUM) [PMID 12226669]; MAGOH (CORUM) [PMID 12226669]; MFAP1 (CORUM) [PMID 12226669]; MOV10 (CORUM) [PMID 12226669]; MTREX (CORUM) [PMID 12226669]; NCBP1 (CORUM) [PMID 12226669]; NCBP2 (CORUM) [PMID 12226669].
TCERG1 is in a complex with NUDT21 (CORUM) [PMID 12226669]; PABPC1 (CORUM) [PMID 12226669]; PAXBP1 (CORUM) [PMID 12226669]; PLRG1 (CORUM) [PMID 12226669]; PPIE (CORUM) [PMID 12226669]; PPIH (CORUM) [PMID 12226669]; PPIL1 (CORUM) [PMID 12226669]; PPIL2 (CORUM) [PMID 12226669]; PPIL3 (CORUM) [PMID 12226669]; PPM1G (CORUM) [PMID 12226669]; PPWD1 (CORUM) [PMID 12226669]; PRP4K (CORUM) [PMID 12226669]; PRPF18 (CORUM) [PMID 12226669]; PRPF19 (CORUM) [PMID 12226669]; PRPF3 (CORUM) [PMID 12226669]; PRPF31 (CORUM) [PMID 12226669]; PRPF4 (CORUM) [PMID 12226669]; PRPF40A (CORUM) [PMID 12226669]; PRPF6 (CORUM) [PMID 12226669]; PRPF8 (CORUM) [PMID 12226669]; PUF60 (CORUM) [PMID 12226669]; RBM15 (CORUM) [PMID 12226669]; RBM17 (CORUM) [PMID 12226669]; RBM22 (CORUM) [PMID 12226669]; RBM25 (CORUM) [PMID 12226669].
TCERG1 is in a complex with RBM39 (CORUM) [PMID 12226669]; RBM8A (CORUM) [PMID 12226669]; RNPS1 (CORUM) [PMID 12226669]; SART1 (CORUM) [PMID 12226669]; SF1 (CORUM) [PMID 12226669]; SF3A1 (CORUM) [PMID 12226669]; SF3A2 (CORUM) [PMID 12226669]; SF3A3 (CORUM) [PMID 12226669]; SF3B1 (CORUM) [PMID 12226669]; SF3B2 (CORUM) [PMID 12226669]; SF3B3 (CORUM) [PMID 12226669]; SF3B4 (CORUM) [PMID 12226669]; SF3B6 (CORUM) [PMID 12226669]; SLU7 (CORUM) [PMID 12226669]; SMNDC1 (CORUM) [PMID 12226669]; SMU1 (CORUM) [PMID 12226669]; SNRNP200 (CORUM) [PMID 12226669]; SNRNP27 (CORUM) [PMID 12226669]; SNRNP40 (CORUM) [PMID 12226669]; SNRNP70 (CORUM) [PMID 12226669]; SNRPA (CORUM) [PMID 12226669]; SNRPA1 (CORUM) [PMID 12226669]; SNRPB (CORUM) [PMID 12226669]; SNRPB2 (CORUM) [PMID 12226669]; SNRPC (CORUM) [PMID 12226669].
TCERG1 is in a complex with SNRPD1 (CORUM) [PMID 12226669]; SNRPD2 (CORUM) [PMID 12226669]; SNRPD3 (CORUM) [PMID 12226669]; SNRPE (CORUM) [PMID 12226669]; SNRPF (CORUM) [PMID 12226669]; SNRPG (CORUM) [PMID 12226669]; SNU13 (CORUM) [PMID 12226669]; SNW1 (CORUM) [PMID 12226669]; SPEN (CORUM) [PMID 12226669]; SRRM1 (CORUM) [PMID 12226669]; SRRM2 (CORUM) [PMID 12226669]; SRRT (CORUM) [PMID 12226669]; SRSF1 (CORUM) [PMID 12226669]; SRSF11 (CORUM) [PMID 12226669]; SRSF2 (CORUM) [PMID 12226669]; SRSF3 (CORUM) [PMID 12226669]; SRSF4 (CORUM) [PMID 12226669]; SRSF5 (CORUM) [PMID 12226669]; SRSF6 (CORUM) [PMID 12226669]; SRSF7 (CORUM) [PMID 12226669]; SRSF9 (CORUM) [PMID 12226669]; SYF2 (CORUM) [PMID 12226669]; TFIP11 (CORUM) [PMID 12226669]; THOC1 (CORUM) [PMID 12226669]; THOC2 (CORUM) [PMID 12226669].
TCERG1 is in a complex with THOC3 (CORUM) [PMID 12226669]; THOC5 (CORUM) [PMID 12226669]; THOC6 (CORUM) [PMID 12226669]; THOC7 (CORUM) [PMID 12226669]; TRA2B (CORUM) [PMID 12226669]; TRIR (CORUM) [PMID 12226669]; TXNL4A (CORUM) [PMID 12226669]; U2AF1 (CORUM) [PMID 12226669]; U2AF2 (CORUM) [PMID 12226669]; U2SURP (CORUM) [PMID 12226669]; USP39 (CORUM) [PMID 12226669]; VIRMA (CORUM) [PMID 12226669]; WBP11 (CORUM) [PMID 12226669]; WTAP (CORUM) [PMID 12226669]; XAB2 (CORUM) [PMID 12226669]; ZNF207 (CORUM) [PMID 12226669].